# M2 neuron

Organism: Caenorhabditis elegans
Source: WormBase anatomy annotations

Neuron class of two pharyngeal motor neurons.

Genes expressed here (2):
- flp-32 (FMRF-Like Peptide): WBPaper00060815
- flp-18 (SVPGVLRF-amide 3): WBPaper00060815

Genes expressed here: enriched, WBPaper00065841 (365):
aat-1, abhd-11.1, abt-4, acbp-6, ace-3, acr-14, acr-18, acr-19, acy-2, aex-2, AH9.1, AH9.6, ajm-1, amt-3, amx-2, arp-6, atln-2, avr-15, B0024.3, B0361.4, B0507.3, bed-2, best-22, bnc-1, C01C4.3,
C01H6.8, C03A3.2, C04A11.2, C05D12.7, C05E11.3, C06E4.2, C06G3.3, C08F11.10, C08G5.6, C08G5.7, C08G9.2, C09F12.3, C10B5.3, C10C6.7, C10E2.5, C15B12.4, C15B12.8, C16B8.2, C16B8.4, C18B12.10, C30A5.16, C33B4.4, C34B4.3, C35D10.12, C41G7.13,
C46C2.3, C50B8.4, C50B8.5, C50B8.6, C54E4.1, C54E4.4, C56G2.4, cah-6, cal-8, calm-1, ccb-1, CD4.1, ceh-34, ceh-45, cepr-104.1, cha-1, citk-1, clec-258, clec-90, clh-2, cnp-2, col-182, col-75, col-76, cpx-2,
crb-1, crb-3, crim-1, cutl-22, cwf-19L1, cwn-2, D1053.3, D2023.1, D2096.6, dct-16, dhrr-1, dhs-17, dig-1, dlg-1, dma-1, dmsr-2, dnj-25, dop-1, drn-1, efn-2, egl-17, egl-47, elks-1, exc-5, exc-9,
exp-2, eya-1, F08G5.3, F13H10.1, F13H6.5, F14B6.2, F14D7.4, F15G9.5, F19C7.8, F19D8.2, F20D12.7, F20D6.10, F22B5.4, F23C8.13, F25H5.2, F26E4.7, F26F2.8, F28C6.5, F28F5.4, F29B9.12, F31B12.3, F31E3.2, F32B4.2, F32B4.5, F35D2.3,
F38B6.2, F41C3.8, F42A9.6, F46A8.13, F49E11.2, F52A8.3, F53G12.8, F54C1.6, F54E4.3, F54F12.2, F55C10.5, F55C5.6, F55D12.5, F57B7.2, fbxc-41, fbxc-57, flp-13, flp-15, flp-21, flp-22, flp-34, frpr-16, frpr-7, gar-3, gei-13,
glb-16, glb-20, glb-24, glb-33, glc-2, glna-3, glo-2, glr-10, glr-8, gopc-1, gpla-1, gpx-1, gst-23, H03E18.2, H10D18.5, H11E01.2, H23L24.1, hil-7, hot-1, hot-7, hot-9, hrg-14, htrl-1, igcm-2, iglr-1,
ins-10, ins-18, irk-1, irx-1, itr-1, K01A12.3, K01B6.3, K01F9.2, K02E10.6, K03A1.4, K04G2.12, K09H11.6, K10B4.3, K11C4.2, kin-36, lag-1, let-522, lgc-10, lgc-18, lgc-30, lgc-33, lgc-40, lgc-5, lgc-6, lgc-7,
lgc-8, lim-9, lin-1, linc-139, lron-12, lron-15, lst-4, lury-1, M02A10.1, M7.12, M7.8, max-1, mgl-1, mig-39, mtcl-1, nab-1, ncr-1, ncs-1, ncs-5, ncs-6, ncx-4, nhr-222, nhr-236, nhr-35, nhx-4,
nlp-10, nlp-11, nlp-13, nlp-3, nlp-35, nlp-62, nlp-71, nlp-79, nlp-82, nmgp-1, npr-1, npr-17, npr-27, npr-29, nsph-1.1, nssp-11, nssp-13, nssp-2, nssp-38, nssp-40, nssp-41, nssp-5, nssp-56, nssp-66, nssp-68,
nssp-83, nssp-90, nxnr-1, pag-3, pbo-1, pde-5, pgal-1, pqn-89, prhg-1, ptr-18, pugs-6, pxn-1, R02E12.12, R02E12.4, R02E4.2, R07B1.11, R11G10.3, R13H4.5, R13H4.7, rgs-7, rig-3, rig-5, rig-6, sap-49, sep-1,
ser-5, ser-7, shw-1, skr-2, slcf-2, slt-1, sphr-1, spv-1, srab-14, srab-4, srbc-18, srbc-19, srd-33, srd-49, srd-51, sre-23, srg-65, srg-9, srsx-6, srsy-2, srt-69, srv-7, srx-45, ssp-28, ssr-2,
ssu-2, stg-2, sul-2, T05E7.4, T06F4.1, T13C2.2, T13H5.1, T14G11.4, T19C3.3, T22F7.4, T25B2.2, T25F10.4, T26C5.4, T26H10.6, tag-120, tag-322, tbx-2, ten-1, tig-2, tmc-2, trp-1, tsp-11, ttll-11, ttx-1, twk-13,
twk-3, twk-30, twk-43, ugt-50, unc-17, unc-58, unc-86, upp-1, W02B8.1, W04C9.5, W04C9.8, W05G11.8, W10G6.6, Y102E9.6, Y116A8B.4, Y38F1A.4, Y38H6C.20, Y41D4B.24, Y43D4A.2, Y47G6A.13, Y48C3A.5, Y48G1BM.2, Y4C6B.2, Y51H4A.24, Y51H4A.25,
Y53F4B.12, Y66D12A.24, Y72A10A.1, Y73B6BL.270, Y73E7A.5, Y75B8A.33, Y9D1A.1, Y9D1A.2, ZC449.5, zig-10, zig-5, ZK185.1, ZK353.10, ZK721.3, znf-474

Further genes annotated to more specific terms (146):
- rps-8 (Small ribosomal subunit protein eS8)
- C53C7.5 (pseudo)
- cka-2 (Choline kinase A2)
- unc-47 (Vesicular GABA transporter)
- dkf-1 (Serine/threonine-protein kinase dkf-1)
- trxr-1 (Thioredoxin reductase 1;thioredoxin-disulfide reductase)
- ran-1 (GTP-binding nuclear protein ran-1)
- ubq-2 (Ubiquitin)
- C08G9.1 (Activin_recp domain-containing protein)
- zig-4 (Zwei Ig domain protein zig-4)
- zag-1 (Zinc finger E-box-binding homeobox protein zag-1)
- ceh-88 (Homeobox domain-containing protein)
- ndfl-4
- unc-8 (Degenerin unc-8)
- rpl-4 (Large ribosomal subunit protein uL4)
- rps-19 (Small ribosomal subunit protein eS19)
- unc-7 (Innexin;Innexin unc-7)
- exc-7 (RRM domain-containing protein)
- rpl-21 (Large ribosomal subunit protein eL21)
- bug-1 (EGF-like domain-containing protein)
- rpl-22 (Large ribosomal subunit protein eL22)
- rpl-36A (Large ribosomal subunit protein eL42)
- C05G5.7 (uncharacterized protein)
- unc-46 (Lysosome-associated membrane glycoprotein 5)
- F59C12.4 (uncharacterized protein)
- ceh-74 (Homeobox domain-containing protein)
- rpl-10a (Large ribosomal subunit protein uL1)
- rps-29 (Small ribosomal subunit protein uS14)
- rpl-5 (Large ribosomal subunit protein uL18)
- rpl-18A (Large ribosomal subunit protein eL20)
- nosr-1 (BZIP domain-containing protein)
- rpl-32 (60S ribosomal protein L32)
- rps-18 (Small ribosomal subunit protein uS13)
- unc-119 (Protein unc-119)
- rps-21 (Small ribosomal subunit protein eS21)
- R02F2.1 (Cyclin-like domain-containing protein)
- fau-1 (Ubiquitin-like domain-containing protein)
- ins-27 (INSulin related)
- eat-6 (Sodium/potassium-transporting ATPase subunit alpha)
- rps-24 (Small ribosomal subunit protein eS24)
- rps-27A (Ubiquitin-like protein 1)
- inx-12 (Innexin-12)
- rps-27 (Small ribosomal subunit protein eS27)
- ceh-21 (Homeobox protein ceh-21)
- rpl-35A (Large ribosomal subunit protein eL33)
- ceh-44 (Homeobox protein cut-like ceh-44)
- rack-1 (Small ribosomal subunit protein RACK1)
- let-858 (Pre-mRNA-splicing factor CWC22 homolog)
- ZK380.6 (uncharacterized protein)
- pnc-1 (nicotinamidase)
- ceh-38 (Homeobox protein ceh-38;One cut domain family member)
- rpl-13 (Large ribosomal subunit protein eL13)
- hsp-90 (Heat shock protein 90)
- rpl-34 (Large ribosomal subunit protein eL34)
- cla-1 (Protein clarinet)
- ncam-1 (NCAM (neural cell adhesion molecule) homolog)
- rpl-28 (Large ribosomal subunit protein eL28)
- atp-6
- rps-15 (Small ribosomal subunit protein uS19)
- rpl-7 (Large ribosomal subunit protein uL30)
- ceh-58 (Homeobox domain-containing protein)
- W03G11.4 (uncharacterized protein)
- ceh-48 (One cut domain family member)
- rps-26 (Small ribosomal subunit protein eS26)
- rpl-6 (Large ribosomal subunit protein eL6)
- R08D7.4 (Complex 1 LYR protein domain-containing protein;Complex1_LYR_dom domain-containing protein)
- lep-5 (ncRNA)
- rpl-38 (Large ribosomal subunit protein eL38)
- rps-28 (Small ribosomal subunit protein eS28)
- rpl-37.1 (Ribosomal protein L37)
- his-72 (Histone H3.3 type 2)
- rpl-37.2 (Large ribosomal subunit protein eL37)
- rps-25 (Small ribosomal subunit protein eS25)
- par-5 (14-3-3 domain-containing protein;14-3-3-like protein 1)
- C15H9.9 (Protein sleepless)
- rps-2 (Small ribosomal subunit protein uS5)
- rpl-30 (Large ribosomal subunit protein eL30)
- cysl-1 (Cysteine synthase 1)
- rpl-11.2 (Large ribosomal subunit protein uL5B)
- rpl-23 (Large ribosomal subunit protein uL14)
- lin-41 (Protein lin-41)
- rplp-0 (Large ribosomal subunit protein uL10)
- rps-13 (Small ribosomal subunit protein uS15)
- rplp-2.2 (Large ribosomal subunit protein P2)
- dpy-20 (Protein dumpy-20)
- ND4 (NADH dehydrogenase subunit 4)
- rpl-35 (Large ribosomal subunit protein uL29)
- linc-7 (ncRNA)
- rpl-19 (Large ribosomal subunit protein eL19)
- rpl-3 (Large ribosomal subunit protein uL3)
- ceh-89 (Homeodomain-only protein)
- rpl-18 (Large ribosomal subunit protein eL18)
- rpl-24 (Large ribosomal subunit protein eL24)
- rpl-39 (Large ribosomal subunit protein eL39)
- rpsa-1 (Small ribosomal subunit protein uS2)
- rps-7 (Small ribosomal subunit protein eS7)
- rps-6 (Small ribosomal subunit protein eS6)
- rpl-9 (Large ribosomal subunit protein uL6)
- ND6 (NADH dehydrogenase subunit 6)
- ceh-41 (Homeobox domain-containing protein)
- Y116F11A.6 (CARD domain-containing protein)
- rps-15A (Ribosomal Protein, Small subunit)
- ric-4 (Synaptosomal-associated protein)
- ceh-82 (Homeobox domain-containing protein)
- rpl-29 (60S ribosomal protein L29)
- lin-42 (PAS domain-containing protein;Period protein homolog lin-42)
- rpl-37A (Large ribosomal subunit protein eL43)
- rps-3 (Small ribosomal subunit protein uS3)
- rps-14 (Small ribosomal subunit protein uS11)
- ric-19 (Resistance to inhibitors of cholinesterase protein 19)
- rps-5 (Small ribosomal subunit protein uS7)
- ceh-39 (Homeobox protein ceh-39)
- msa-1 (uncharacterized protein)
- rpl-27A (Large ribosomal subunit protein uL15)
- rpn-11 (26S proteasome non-ATPase regulatory subunit 14)
- rpl-14 (Large ribosomal subunit protein eL14)
- rpl-41.2 (60S ribosomal protein L41)
- pac-1 (GTPase-activating protein pac-1;PH domain-containing protein;Rho-GAP domain-containing protein)
- rpl-10L (Large ribosomal subunit protein uL16)
- rps-3A (Small ribosomal subunit protein eS1)
- rpl-36 (Large ribosomal subunit protein eL36)
- rps-17 (Small ribosomal subunit protein eS17)
- MTCE.7
- rpl-31 (Large ribosomal subunit protein eL31)
- nssp-70 (Protein sleepless)
- paqr-2 (Adiponectin receptor protein)
- ceh-100 (Homeobox domain-containing protein)
- rps-11 (Small ribosomal subunit protein uS17)
- T02E9.5 (uncharacterized protein)
- rpl-17 (Large ribosomal subunit protein uL22)
- unc-54 (Myosin-4)
- rplp-2.1 (Large ribosomal subunit protein P2)
- unc-1 (Band 7 domain-containing protein;Protein unc-1)
- rpl-13A (Large ribosomal subunit protein uL13)
- ceh-30 (Homeobox protein ceh-30)
- rps-23 (Small ribosomal subunit protein uS12)
- T28D9.1 (uncharacterized protein)
- rps-4 (Small ribosomal subunit protein eS4)
- rpl-8 (Large ribosomal subunit protein uL2)
- rpl-26 (Large ribosomal subunit protein uL24)
- rpl-15 (Large ribosomal subunit protein eL15)
- rps-10 (Plectin/eS10 N-terminal domain-containing protein)
- rps-9 (Small ribosomal subunit protein uS4)
- ZK792.7 (Calcineurin-like phosphoesterase domain-containing protein;Inner membrane protein)
- cyn-7 (Peptidyl-prolyl cis-trans isomerase 7)
- inx-13 (Innexin)

Identifier: WBbt:0003634
Parent terms: is a pharyngeal motor neuron; is a cholinergic neuron; part of terminal bulb
Child terms with annotated genes: M2R (213); M2L (512)
